GO term: sweet taste receptor activity
Species: Sus scrofa
Database: Gene Ontology annotations
Description: Combining with soluble sweet compounds to initiate a change in cell activity. These receptors are responsible for the sense of sweet taste.
Identifier: GO:0033041
Parent terms: is a taste receptor activity
Aspect: molecular function
Evidence codes: IBA biological aspect of ancestor; IEA electronic annotation

Genes annotated directly (2):
- TAS1R3 (taste 1 receptor member 3): contributes to, IBA; IEA
- TAS1R2 (taste 1 receptor member 2): contributes to, IBA; IEA | enables, IEA
